Set: GOBP_SPHINGOLIPID_MEDIATED_SIGNALING_PATHWAY
Species: Mus musculus
Database: MSigDB 2026.2.Mm, GO biological process
Description: sphingolipid mediated signaling pathway
Exact source: GO:0090520

Members (21):
Akt1 Cd69 Ezr Gpr3 Gpr6 Klf14 Mfsd2b Pik3cb Pik3cg Plpp3 Rac1 S1pr1 S1pr2 S1pr3 S1pr4 S1pr5 Scarb1 Smpd3 Sphk1 Sphk2 Spns2
